Phenotype: abnormal synaptic vesicle exocytosis
Species: Mus musculus
Database: Mouse Genome Informatics, Mammalian Phenotype annotations of single-gene genotypes
Description: anomaly in the fusion of intracellular membrane-bounded vesicles with the pre-synaptic membrane of the neuronal cell resulting in impaired release of neurotransmitter into the synaptic cleft
Identifier: MP:0030950
Parent terms: is a abnormal neurotransmitter secretion; is a abnormal exocytosis

Genes whose perturbation gives this phenotype (7):
- Setd1a (SET domain containing 1A): Setd1a<em1Yzhg>/Setd1a<+> PMID:35245111
- Ppfia3 (protein tyrosine phosphatase, receptor type, f polypeptide (PTPRF), interacting protein (liprin), alpha 3): Ppfia3<em1Pska>/Ppfia3<em1Pska> PMID:29439199
- Ip6k1 (inositol hexaphosphate kinase 1): Ip6k1<em1Seyk>/Ip6k1<em1Seyk> PMID:32252022
- Elovl4 (ELOVL fatty acid elongase 4): Elovl4<tm1Wked>/Elovl4<tm1Wked> PMID:29168048
- Col13a1 (collagen, type XIII, alpha 1): Col13a1<tm4.1Pih>/Col13a1<tm4.1Pih> PMID:28369367
- Clrn1 (clarin 1): Clrn1<tm1.2Ugpa>/Clrn1<tm1.2Ugpa> PMID:29985171
- Slc9a9 (solute carrier family 9 (sodium/hydrogen exchanger), member 9): Slc9a9<tm2d(KOMP)Wtsi>/Slc9a9<tm2d(KOMP)Wtsi> PMID:29362376
